Gene set: sugar-phosphatase activity (GO:0050308)
Species: Danio rerio
Database: FishEnrichr library GO Molecular Function 2018
Set type: genes annotated to a Gene Ontology molecular function

Genes (12):
- fbp2 (fructose-bisphosphatase 2)
- si:dkey-96f10
- tigara (TP53 induced glycolysis regulatory phosphatase a)
- fbp1b (fructose-bisphosphatase 1b)
- fbp1a (fructose-bisphosphatase 1a)
- pfkfb2a (6-phosphofructo-2-kinase/fructose-2,6-biphosphatase 2a)
- tigarb (TP53 induced glycolysis regulatory phosphatase b)
- pfkfb1 (6-phosphofructo-2-kinase/fructose-2,6-biphosphatase 1)
- pfkfb3 (6-phosphofructo-2-kinase/fructose-2,6-biphosphatase 3)
- pfkfb4b (6-phosphofructo-2-kinase/fructose-2,6-biphosphatase 4b)
- pfkfb2b (6-phosphofructo-2-kinase/fructose-2,6-biphosphatase 2b)
- pfkfb4a (6-phosphofructo-2-kinase/fructose-2,6-biphosphatase 4a)
